Factor: NCOR2 (nuclear receptor corepressor 2) (part 2 of 4)
Species: Homo sapiens
Database: GTRD 20.06
Method: at least one ChIP-seq meta-cluster of the factor in the promoter, -1000 to +100 bp from the transcription start site

Bound genes, continued:
ENSG00000158169, ENSG00000158747, ENSG00000159216, ENSG00000163156, ENSG00000164053, ENSG00000166272, ENSG00000166848, ENSG00000168852, ENSG00000169075, ENSG00000170919, ENSG00000171570, ENSG00000174680, ENSG00000174840, ENSG00000175604, ENSG00000176124, ENSG00000176183, ENSG00000176654, ENSG00000176700, ENSG00000176882, ENSG00000176933, ENSG00000177738, ENSG00000178636, ENSG00000178882, ENSG00000179362, ENSG00000180385,
ENSG00000181222, ENSG00000181355, ENSG00000182057, ENSG00000182257, ENSG00000182621, ENSG00000184220, ENSG00000186184, ENSG00000186301, ENSG00000186854, ENSG00000187103, ENSG00000188002, ENSG00000188185, ENSG00000188365, ENSG00000196295, ENSG00000196605, ENSG00000196741, ENSG00000197099, ENSG00000197182, ENSG00000197912, ENSG00000198106, ENSG00000198788, ENSG00000198948, ENSG00000199927, ENSG00000202360, ENSG00000203321,
ENSG00000203441, ENSG00000203497, ENSG00000203546, ENSG00000203709, ENSG00000203804, ENSG00000204685, ENSG00000205361, ENSG00000205412, ENSG00000205464, ENSG00000205534, ENSG00000205622, ENSG00000206120, ENSG00000207922, ENSG00000211682, ENSG00000212127, ENSG00000213160, ENSG00000213440, ENSG00000213594, ENSG00000213888, ENSG00000213904, ENSG00000214145, ENSG00000214283, ENSG00000214289, ENSG00000214439, ENSG00000214455,
ENSG00000214581, ENSG00000214823, ENSG00000214875, ENSG00000214900, ENSG00000215067, ENSG00000215154, ENSG00000215440, ENSG00000215483, ENSG00000215493, ENSG00000215878, ENSG00000216624, ENSG00000217159, ENSG00000217801, ENSG00000217878, ENSG00000218027, ENSG00000219993, ENSG00000220635, ENSG00000222460, ENSG00000223401, ENSG00000223416, ENSG00000223478, ENSG00000223538, ENSG00000223635, ENSG00000223653, ENSG00000223725,
ENSG00000223745, ENSG00000223813, ENSG00000223890, ENSG00000223935, ENSG00000224032, ENSG00000224093, ENSG00000224167, ENSG00000224187, ENSG00000224220, ENSG00000224311, ENSG00000224322, ENSG00000224344, ENSG00000224358, ENSG00000224407, ENSG00000224410, ENSG00000224479, ENSG00000224505, ENSG00000224647, ENSG00000224702, ENSG00000224851, ENSG00000224933, ENSG00000225094, ENSG00000225264, ENSG00000225302, ENSG00000225384,
ENSG00000225513, ENSG00000225727, ENSG00000225806, ENSG00000225850, ENSG00000225885, ENSG00000225975, ENSG00000225981, ENSG00000225990, ENSG00000226036, ENSG00000226046, ENSG00000226196, ENSG00000226200, ENSG00000226229, ENSG00000226314, ENSG00000226432, ENSG00000226435, ENSG00000226580, ENSG00000226789, ENSG00000226803, ENSG00000226853, ENSG00000226856, ENSG00000226864, ENSG00000227028, ENSG00000227036, ENSG00000227163,
ENSG00000227195, ENSG00000227393, ENSG00000227508, ENSG00000227644, ENSG00000227666, ENSG00000227702, ENSG00000227710, ENSG00000227775, ENSG00000227803, ENSG00000227938, ENSG00000227946, ENSG00000227962, ENSG00000228015, ENSG00000228167, ENSG00000228175, ENSG00000228242, ENSG00000228252, ENSG00000228262, ENSG00000228274, ENSG00000228288, ENSG00000228293, ENSG00000228323, ENSG00000228393, ENSG00000228485, ENSG00000228492,
ENSG00000228611, ENSG00000228624, ENSG00000228683, ENSG00000228791, ENSG00000228801, ENSG00000228817, ENSG00000228956, ENSG00000229032, ENSG00000229036, ENSG00000229067, ENSG00000229115, ENSG00000229143, ENSG00000229155, ENSG00000229167, ENSG00000229228, ENSG00000229299, ENSG00000229388, ENSG00000229442, ENSG00000229473, ENSG00000229485, ENSG00000229666, ENSG00000229672, ENSG00000229931, ENSG00000229947, ENSG00000229948,
ENSG00000230043, ENSG00000230121, ENSG00000230124, ENSG00000230156, ENSG00000230165, ENSG00000230185, ENSG00000230295, ENSG00000230337, ENSG00000230515, ENSG00000230530, ENSG00000230641, ENSG00000230658, ENSG00000230866, ENSG00000230929, ENSG00000230952, ENSG00000230955, ENSG00000231070, ENSG00000231138, ENSG00000231160, ENSG00000231170, ENSG00000231188, ENSG00000231294, ENSG00000231304, ENSG00000231310, ENSG00000231334,
ENSG00000231424, ENSG00000231655, ENSG00000231711, ENSG00000231770, ENSG00000231793, ENSG00000231856, ENSG00000231881, ENSG00000231931, ENSG00000232065, ENSG00000232081, ENSG00000232101, ENSG00000232104, ENSG00000232298, ENSG00000232375, ENSG00000232480, ENSG00000232624, ENSG00000232675, ENSG00000232788, ENSG00000232791, ENSG00000232909, ENSG00000232912, ENSG00000232920, ENSG00000233008, ENSG00000233098, ENSG00000233246,
ENSG00000233396, ENSG00000233483, ENSG00000233643, ENSG00000233665, ENSG00000233672, ENSG00000233695, ENSG00000233806, ENSG00000233825, ENSG00000233836, ENSG00000233937, ENSG00000233990, ENSG00000234076, ENSG00000234175, ENSG00000234265, ENSG00000234304, ENSG00000234323, ENSG00000234354, ENSG00000234356, ENSG00000234496, ENSG00000234690, ENSG00000234832, ENSG00000234946, ENSG00000235010, ENSG00000235058, ENSG00000235083,
ENSG00000235166, ENSG00000235237, ENSG00000235354, ENSG00000235361, ENSG00000235491, ENSG00000235518, ENSG00000235645, ENSG00000235665, ENSG00000235695, ENSG00000235738, ENSG00000235790, ENSG00000236008, ENSG00000236021, ENSG00000236118, ENSG00000236172, ENSG00000236199, ENSG00000236269, ENSG00000236307, ENSG00000236318, ENSG00000236352, ENSG00000236519, ENSG00000236539, ENSG00000236583, ENSG00000236617, ENSG00000236643,
ENSG00000236770, ENSG00000236807, ENSG00000236894, ENSG00000236944, ENSG00000236998, ENSG00000237001, ENSG00000237042, ENSG00000237054, ENSG00000237099, ENSG00000237298, ENSG00000237352, ENSG00000237499, ENSG00000237753, ENSG00000237854, ENSG00000237901, ENSG00000237945, ENSG00000238029, ENSG00000238045, ENSG00000238063, ENSG00000238123, ENSG00000238166, ENSG00000238246, ENSG00000238279, ENSG00000238290, ENSG00000238842,
ENSG00000239395, ENSG00000239523, ENSG00000239524, ENSG00000239527, ENSG00000239602, ENSG00000239659, ENSG00000239969, ENSG00000239985, ENSG00000239995, ENSG00000240063, ENSG00000240216, ENSG00000240459, ENSG00000240875, ENSG00000241143, ENSG00000241456, ENSG00000241473, ENSG00000241907, ENSG00000241990, ENSG00000242111, ENSG00000242154, ENSG00000242242, ENSG00000242267, ENSG00000242292, ENSG00000242308, ENSG00000242444,
ENSG00000242675, ENSG00000242759, ENSG00000242797, ENSG00000243024, ENSG00000243085, ENSG00000243225, ENSG00000243243, ENSG00000243280, ENSG00000243479, ENSG00000243766, ENSG00000243828, ENSG00000243832, ENSG00000244167, ENSG00000244493, ENSG00000244573, ENSG00000244652, ENSG00000244879, ENSG00000245281, ENSG00000245322, ENSG00000245468, ENSG00000245694, ENSG00000245750, ENSG00000245904, ENSG00000245910, ENSG00000246250,
ENSG00000246560, ENSG00000246889, ENSG00000246982, ENSG00000247199, ENSG00000247373, ENSG00000247735, ENSG00000247844, ENSG00000248117, ENSG00000248235, ENSG00000248275, ENSG00000248375, ENSG00000248503, ENSG00000248543, ENSG00000248568, ENSG00000248635, ENSG00000248652, ENSG00000248693, ENSG00000248846, ENSG00000248925, ENSG00000248978, ENSG00000249068, ENSG00000249112, ENSG00000249141, ENSG00000249305, ENSG00000249307,
ENSG00000249372, ENSG00000249460, ENSG00000249494, ENSG00000249572, ENSG00000249738, ENSG00000249786, ENSG00000249898, ENSG00000249901, ENSG00000250048, ENSG00000250253, ENSG00000250264, ENSG00000250522, ENSG00000250536, ENSG00000250538, ENSG00000250546, ENSG00000250655, ENSG00000250666, ENSG00000250863, ENSG00000250906, ENSG00000250938, ENSG00000250972, ENSG00000250984, ENSG00000251001, ENSG00000251015, ENSG00000251074,
ENSG00000251108, ENSG00000251112, ENSG00000251131, ENSG00000251161, ENSG00000251209, ENSG00000251249, ENSG00000251261, ENSG00000251298, ENSG00000251301, ENSG00000251396, ENSG00000251436, ENSG00000251452, ENSG00000251455, ENSG00000251535, ENSG00000251591, ENSG00000251744, ENSG00000252139, ENSG00000252200, ENSG00000252211, ENSG00000252409, ENSG00000253125, ENSG00000253213, ENSG00000253269, ENSG00000253319, ENSG00000253320,
ENSG00000253385, ENSG00000253422, ENSG00000253535, ENSG00000253549, ENSG00000253603, ENSG00000253669, ENSG00000253695, ENSG00000253720, ENSG00000253777, ENSG00000253817, ENSG00000253820, ENSG00000253852, ENSG00000253924, ENSG00000253991, ENSG00000254063, ENSG00000254066, ENSG00000254111, ENSG00000254271, ENSG00000254352, ENSG00000254554, ENSG00000254621, ENSG00000254635, ENSG00000254677, ENSG00000254678, ENSG00000254732,
ENSG00000254762, ENSG00000254811, ENSG00000254860, ENSG00000254915, ENSG00000255050, ENSG00000255073, ENSG00000255115, ENSG00000255121, ENSG00000255182, ENSG00000255198, ENSG00000255234, ENSG00000255292, ENSG00000255308, ENSG00000255339, ENSG00000255432, ENSG00000255502, ENSG00000255507, ENSG00000255508, ENSG00000255513, ENSG00000255552, ENSG00000255568, ENSG00000255663, ENSG00000255760, ENSG00000255790, ENSG00000255819,
ENSG00000255823, ENSG00000255921, ENSG00000255968, ENSG00000255992, ENSG00000256028, ENSG00000256083, ENSG00000256206, ENSG00000256248, ENSG00000256283, ENSG00000256293, ENSG00000256310, ENSG00000256377, ENSG00000256514, ENSG00000256632, ENSG00000256643, ENSG00000256646, ENSG00000256737, ENSG00000256742, ENSG00000256810, ENSG00000256950, ENSG00000257135, ENSG00000257139, ENSG00000257221, ENSG00000257287, ENSG00000257303,
ENSG00000257355, ENSG00000257433, ENSG00000257489, ENSG00000257512, ENSG00000257576, ENSG00000257681, ENSG00000257800, ENSG00000257839, ENSG00000257921, ENSG00000257991, ENSG00000258017, ENSG00000258036, ENSG00000258052, ENSG00000258101, ENSG00000258224, ENSG00000258311, ENSG00000258316, ENSG00000258325, ENSG00000258404, ENSG00000258446, ENSG00000258465, ENSG00000258474, ENSG00000258529, ENSG00000258539, ENSG00000258581,
ENSG00000258591, ENSG00000258623, ENSG00000258633, ENSG00000258674, ENSG00000258692, ENSG00000258704, ENSG00000258765, ENSG00000258777, ENSG00000258825, ENSG00000258881, ENSG00000258934, ENSG00000258952, ENSG00000258955, ENSG00000258971, ENSG00000259003, ENSG00000259022, ENSG00000259115, ENSG00000259117, ENSG00000259161, ENSG00000259164, ENSG00000259167, ENSG00000259171, ENSG00000259191, ENSG00000259215, ENSG00000259238,
ENSG00000259242, ENSG00000259251, ENSG00000259319, ENSG00000259347, ENSG00000259354, ENSG00000259375, ENSG00000259380, ENSG00000259430, ENSG00000259467, ENSG00000259498, ENSG00000259585, ENSG00000259591, ENSG00000259595, ENSG00000259669, ENSG00000259685, ENSG00000259687, ENSG00000259709, ENSG00000259747, ENSG00000259750, ENSG00000259788, ENSG00000259827, ENSG00000259867, ENSG00000259943, ENSG00000259953, ENSG00000260000,
ENSG00000260007, ENSG00000260081, ENSG00000260101, ENSG00000260213, ENSG00000260219, ENSG00000260240, ENSG00000260274, ENSG00000260285, ENSG00000260342, ENSG00000260430, ENSG00000260493, ENSG00000260498, ENSG00000260519, ENSG00000260526, ENSG00000260618, ENSG00000260661, ENSG00000260668, ENSG00000260687, ENSG00000260742, ENSG00000260774, ENSG00000260778, ENSG00000260815, ENSG00000260874, ENSG00000260927, ENSG00000260991,
ENSG00000261029, ENSG00000261067, ENSG00000261071, ENSG00000261220, ENSG00000261227, ENSG00000261242, ENSG00000261281, ENSG00000261326, ENSG00000261420, ENSG00000261423, ENSG00000261427, ENSG00000261431, ENSG00000261437, ENSG00000261459, ENSG00000261471, ENSG00000261485, ENSG00000261553, ENSG00000261606, ENSG00000261717, ENSG00000261832, ENSG00000261884, ENSG00000262001, ENSG00000262235, ENSG00000262294, ENSG00000262302,
ENSG00000262660, ENSG00000262728, ENSG00000262879, ENSG00000263020, ENSG00000263293, ENSG00000263312, ENSG00000263370, ENSG00000263551, ENSG00000263620, ENSG00000263748, ENSG00000263809, ENSG00000263917, ENSG00000263934, ENSG00000263963, ENSG00000264148, ENSG00000264300, ENSG00000264341, ENSG00000264545, ENSG00000264772, ENSG00000264914, ENSG00000264920, ENSG00000265008, ENSG00000265028, ENSG00000265118, ENSG00000265179,
ENSG00000265257, ENSG00000265293, ENSG00000265401, ENSG00000265460, ENSG00000265593, ENSG00000265798, ENSG00000265818, ENSG00000265833, ENSG00000265934, ENSG00000266155, ENSG00000266283, ENSG00000266304, ENSG00000266397, ENSG00000266673, ENSG00000266708, ENSG00000266824, ENSG00000266844, ENSG00000266865, ENSG00000266929, ENSG00000267002, ENSG00000267059, ENSG00000267097, ENSG00000267140, ENSG00000267147, ENSG00000267228,
ENSG00000267268, ENSG00000267278, ENSG00000267322, ENSG00000267334, ENSG00000267340, ENSG00000267395, ENSG00000267426, ENSG00000267446, ENSG00000267452, ENSG00000267477, ENSG00000267487, ENSG00000267530, ENSG00000267532, ENSG00000267598, ENSG00000267611, ENSG00000267618, ENSG00000267648, ENSG00000267653, ENSG00000267654, ENSG00000267676, ENSG00000267691, ENSG00000267751, ENSG00000267924, ENSG00000267952, ENSG00000268107,
ENSG00000268149, ENSG00000268173, ENSG00000268230, ENSG00000268364, ENSG00000268744, ENSG00000268790, ENSG00000268804, ENSG00000268858, ENSG00000268879, ENSG00000268889, ENSG00000269138, ENSG00000269145, ENSG00000269181, ENSG00000269388, ENSG00000269486, ENSG00000269516, ENSG00000269646, ENSG00000269779, ENSG00000270024, ENSG00000270149, ENSG00000270177, ENSG00000270218, ENSG00000270269, ENSG00000270275, ENSG00000270304,
ENSG00000270316, ENSG00000270332, ENSG00000270558, ENSG00000270562, ENSG00000270607, ENSG00000270623, ENSG00000270673, ENSG00000270708, ENSG00000270719, ENSG00000270775, ENSG00000270850, ENSG00000270876, ENSG00000270954, ENSG00000271002, ENSG00000271013, ENSG00000271040, ENSG00000271099, ENSG00000271200, ENSG00000271251, ENSG00000271361, ENSG00000271430, ENSG00000271526, ENSG00000271544, ENSG00000271621, ENSG00000271680,
ENSG00000271849, ENSG00000271855, ENSG00000271888, ENSG00000271918, ENSG00000272104, ENSG00000272145, ENSG00000272146, ENSG00000272160, ENSG00000272192, ENSG00000272205, ENSG00000272273, ENSG00000272277, ENSG00000272384, ENSG00000272410, ENSG00000272446, ENSG00000272459, ENSG00000272476, ENSG00000272524, ENSG00000272562, ENSG00000272617, ENSG00000272662, ENSG00000272677, ENSG00000272734, ENSG00000272741, ENSG00000272762,
ENSG00000272772, ENSG00000272822, ENSG00000272834, ENSG00000272888, ENSG00000272894, ENSG00000272896, ENSG00000272916, ENSG00000272921, ENSG00000272933, ENSG00000272967, ENSG00000272980, ENSG00000273015, ENSG00000273047, ENSG00000273106, ENSG00000273154, ENSG00000273155, ENSG00000273179, ENSG00000273217, ENSG00000273269, ENSG00000273299, ENSG00000273596, ENSG00000273674, ENSG00000273860, ENSG00000274086, ENSG00000274259,
ENSG00000274269, ENSG00000274396, ENSG00000274430, ENSG00000274605, ENSG00000274760, ENSG00000274864, ENSG00000274874, ENSG00000275033, ENSG00000275201, ENSG00000275645, ENSG00000275646, ENSG00000275674, ENSG00000275693, ENSG00000275856, ENSG00000275942, ENSG00000276089, ENSG00000276116, ENSG00000276486, ENSG00000276609, ENSG00000276706, ENSG00000276784, ENSG00000276805, ENSG00000276991, ENSG00000277108, ENSG00000277143,
ENSG00000277269, ENSG00000277311, ENSG00000277319, ENSG00000277460, ENSG00000277468, ENSG00000277553, ENSG00000277694, ENSG00000277715, ENSG00000277830, ENSG00000277941, ENSG00000278013, ENSG00000278040, ENSG00000278050, ENSG00000278144, ENSG00000278388, ENSG00000278650, ENSG00000278708, ENSG00000278842, ENSG00000278863, ENSG00000278874, ENSG00000278877, ENSG00000278912, ENSG00000278922, ENSG00000278952, ENSG00000278992,
ENSG00000278995, ENSG00000279022, ENSG00000279035, ENSG00000279086, ENSG00000279099, ENSG00000279122, ENSG00000279140, ENSG00000279173, ENSG00000279176, ENSG00000279179, ENSG00000279306, ENSG00000279329, ENSG00000279334, ENSG00000279340, ENSG00000279357, ENSG00000279361, ENSG00000279384, ENSG00000279407, ENSG00000279464, ENSG00000279479, ENSG00000279491, ENSG00000279530, ENSG00000279581, ENSG00000279584, ENSG00000279593,
ENSG00000279602, ENSG00000279638, ENSG00000279673, ENSG00000279691, ENSG00000279692, ENSG00000279695, ENSG00000279715, ENSG00000279722, ENSG00000279735, ENSG00000279744, ENSG00000279748, ENSG00000279775, ENSG00000279838, ENSG00000279840, ENSG00000279845, ENSG00000279879, ENSG00000279886, ENSG00000279901, ENSG00000279908, ENSG00000279937, ENSG00000279939, ENSG00000279983, ENSG00000280032, ENSG00000280054, ENSG00000280129,
ENSG00000280131, ENSG00000280161, ENSG00000280187, ENSG00000280194, ENSG00000280240, ENSG00000280247, ENSG00000280248, ENSG00000280265, ENSG00000280277, ENSG00000280303, ENSG00000280326, ENSG00000280327, ENSG00000280331, ENSG00000280356, ENSG00000280362, ENSG00000280364, ENSG00000280373, ENSG00000280453, ENSG00000280530, ENSG00000280571, ENSG00000280607, ENSG00000280671, ENSG00000280893, ENSG00000280987, ENSG00000281282,
ENSG00000281311, ENSG00000281344, ENSG00000281501, ENSG00000281641, ENSG00000281760, ENSG00000281825, ENSG00000282278, ENSG00000282527, ENSG00000282682, ENSG00000282827, ENSG00000282834, ENSG00000282836, ENSG00000282988, ENSG00000282996, ENSG00000283138, ENSG00000283156, ENSG00000283187, ENSG00000283208, ENSG00000283234, ENSG00000283257, ENSG00000283299, ENSG00000283321, ENSG00000283485, ENSG00000283580, ENTPD1-AS1,
ENTPD2, ENTPD3-AS1, ENTPD6, ENTPD8, ENTREP3, ENY2, EP300, EP400P1, EPB41L2, EPB41L3, EPB41L4A, EPC1, EPC1-AS1, EPC2, EPCAM, EPCIP-AS1, EPG5, EPHA1, EPHA4, EPHX2, EPIC1, EPIST, EPM2A, EPM2A-DT, EPM2AIP1,
EPN2-AS1, EPN3, EPPK1, EPRS1, EPS15-AS1, EPS15L1, EPS8, EPS8L2, EPS8L3, ERAP1, ERBB2, ERC1, ERCC1, ERCC4, ERCC6, ERCC6L2, ERCC6L2-AS1, EREG, ERF, ERG, ERGIC1, ERI1, ERI2, ERI3, ERICH1,
ERLEC1, ERLIN1, ERLN, ERMAP, ERMARD, ERMN, ERMP1, ERO1A, ERP29, ERRFI1, ERVE-5, ERVK3-1, ESCO1, ESCO2, ESF1, ESPL1, ESPNL, ESR1, ESR2, ESRP1, ESRP2, ESRRG, ESYT1, ESYT2, ETFA,
ETFBKMT, ETFDH, ETFRF1, ETS2, ETV1, ETV3, ETV4, ETV5, ETV6, EVA1A-AS, EVA1C, EVI2B, EVL, EVX1, EVX1-AS, EWSAT1, EWSR1, EXD1, EXD3, EXO1, EXOC1, EXOC2, EXOC3, EXOC4, EXOC6,
EXOC7, EXOC8, EXOG, EXOSC10, EXOSC2, EXOSC3, EXOSC4, EXOSC6, EXOSC7, EXOSC8, EXPH5, EXT1, EYA4, EZH1, EZHIP, EZR, F12, F2R, F3, F5, FA2H, FAAH, FAAP100, FABP1, FABP5P3,
FABP5P5, FADS3, FAF1, FAF2, FAHD2A, FALEC, FAM107B, FAM111A, FAM114A2, FAM117A, FAM117B, FAM120AOS, FAM120B, FAM131B-AS2, FAM135A, FAM135B, FAM13A, FAM13C, FAM149A, FAM149B1, FAM151B, FAM151B-DT, FAM156A, FAM161B, FAM174A,
FAM174A-DT, FAM174B, FAM174C, FAM180A, FAM184A, FAM187A, FAM193A, FAM193B, FAM204A, FAM217B, FAM219B, FAM220A, FAM222A, FAM222B, FAM227A, FAM227B, FAM228B, FAM229B, FAM234A, FAM234B, FAM240C, FAM24B, FAM3C, FAM3D, FAM43A,
FAM47E, FAM47E-STBD1, FAM53A, FAM66B, FAM76B, FAM86DP, FAM86FP, FAM86GP, FAM89B, FAM8A1, FAM91A1, FAN1, FANCD2, FANCI, FANCL, FANCM, FAR2, FARP2, FARS2, FARS2-AS2, FAS, FASN, FASTK, FASTKD1, FASTKD2,
FASTKD4, FASTKD5, FAT1, FAU, FBF1, FBLIM1, FBLP1, FBRS, FBRSL1, FBXL12, FBXL14, FBXL15, FBXL16, FBXL17, FBXL19, FBXL19-AS1, FBXL3, FBXL4, FBXL5, FBXL6, FBXL8, FBXL9P, FBXO10, FBXO15, FBXO22,
FBXO28, FBXO3, FBXO30, FBXO31, FBXO34, FBXO34-AS1, FBXO36, FBXO38, FBXO42, FBXO48, FBXO5, FBXO7, FBXO8, FBXO9, FBXW11, FBXW2, FBXW4, FBXW5, FBXW7, FBXW8, FCER2, FCGRT, FCHO1, FCMR, FCRL1,
FCRL2, FCRLA, FCRLB, FCSK, FDFT1, FDPSP4, FDXACB1, FENDRR, FERMT1, FERMT2, FERRY3, FEZ2, FEZF1, FGD4, FGD5-AS1, FGF13, FGF14-AS2, FGF14-IT1, FGF7, FGF9, FGFR1OP2, FGFR2, FGFRL1, FGGY, FGR,
FH, FHIP1B, FHL1P1, FHL2, FICD, FIGN, FIP1L1, FIRRM, FIZ1, FKBP14, FKBP15, FKBP3, FKBP4, FKBP5, FKBP7, FKBPL, FKTN, FKTN-AS1, FLI1, FLJ13224, FLJ30679, FLJ33534, FLNC-AS1, FLOT1, FLOT2,
FLVCR1, FLVCR2, FLYWCH1, FLYWCH2, FMC1, FMC1-LUC7L2, FMN1, FMO4, FMO9P, FMR1, FMR1-AS1, FN1, FNDC1, FNDC11, FNDC3A, FNDC8, FNIP1, FNIP2, FNTA, FNTB, FOCAD, FOS, FOSB, FOSL1, FOSL2,
FOSL2-AS1, FOXA1, FOXJ3, FOXK1, FOXK2, FOXL1, FOXM1, FOXN2, FOXN3, FOXO1, FOXO3, FOXP1, FOXP2, FOXP3, FOXRED2, FPGS, FPR1, FRA10AC1, FRAS1, FRAT1, FRAT2, FRG1HP, FRMD3, FRMD4B, FRMD5,
FRMD6, FRMPD2, FRS2, FRS3, FRYL, FSAF1, FSCN1, FSD2, FTCDNL1, FTH1, FTL, FTSJ1, FTSJ3, FTX, FUBP1, FUBP3, FUOM, FUS, FUT3, FUT8, FXR1, FXR2, FXYD5, FXYD6-AS1, FYB1,
FYN, FYRD1, FYTTD1, FZD4, FZD4-DT, FZD5, FZR1, G2E3, G3BP1, G3BP2, G6PC3, GAA, GAB2, GABARAP, GABARAPL1, GABPA, GABPB1, GABPB2, GABRG1, GAD1, GADD45A, GADD45B, GADD45GIP1, GAK, GAL3ST4,
GALC, GALE, GALK1, GALK2, GALNT10, GALNT12, GALNT13, GALNT6, GALNT7, GALNTL6, GALT, GAN, GANAB, GANC, GAPDH, GAPDHP16, GAPDHP22, GAPVD1, GAREM1, GARIN5A, GARNL3, GARRE1, GARS1, GART, GAS2,
GAS5, GAS7, GASK1B, GASK1B-AS1, GATA2, GATA6, GATA6-AS1, GATAD2A, GATAD2B, GATC, GATD1, GATD1-DT, GATM, GBA1, GBA1LP, GCA, GCAT, GCC2, GCFC2, GCHFR, GCLC, GCLM, GCN1, GCNT3, GCOM1,
GCSAM, GDAP1, GDAP2, GDF15, GDF5, GDI2, GDPGP1, GEM, GEMIN4, GEMIN5, GEMIN6, GEMIN7, GEN1, GET1, GET3, GET4, GFER, GFI1B, GFM1, GFM2, GFOD1, GFOD2, GGA1, GGACT, GGCT,
GGCX, GGN, GGNBP2, GGPS1, GHDC, GHITM, GID4, GIGYF1, GIGYF2, GIMAP5, GIN1, GINM1, GINS1, GINS2, GINS3, GIPC2, GIPR, GIRGL, GIT1, GJA3, GJB3, GJC2, GLB1, GLCCI1, GLCE,
GLE1, GLI4, GLIPR1L2, GLOD4, GLRA3, GLRX5, GLT8D1, GLT8D2, GLTC1, GLTPD2, GLUD1, GLUL, GLYAT, GLYATL1, GLYATL3, GLYCTK, GM2A, GMDS, GMDS-DT, GMFB, GMFG, GMPPB, GMPR2, GNA15-DT, GNAI3,
GNAL, GNAS, GNB1, GNB1L, GNB2, GNG3, GNL1, GNPAT, GNPNAT1, GNRH1, GNS, GOLGA1, GOLGA2, GOLGA4, GOLGA7, GOLGA8B, GOLGB1, GOLPH3L, GON7, GOPC, GORAB-AS1, GORASP1, GORASP2, GOSR1, GOT1,
GOT1-DT, GOT2, GPA33, GPAA1, GPANK1, GPAT3, GPAT4, GPATCH2L, GPATCH3, GPATCH8, GPBP1, GPBP1L1, GPC1, GPC5, GPCPD1, GPD1L, GPD2, GPER1, GPHN, GPI, GPN1, GPN2, GPN3, GPNMB, GPR107,
GPR108, GPR137, GPR146, GPR155, GPR157, GPR158, GPR15LG, GPR160, GPR161, GPR176, GPR176-DT, GPR18, GPR199P, GPR25, GPR35, GPR39, GPR79P, GPR82, GPRC5A, GPRC5C, GPRC5D-AS1, GPS1, GPS2, GPSM2, GPSM3,
GPT, GPT2, GPX1, GPX4, GRAMD2B, GRB2, GRB7, GREB1L, GREB1L-DT, GRHL1, GRHL2, GRHL2-DT, GRHL3, GRIA2, GRID2IP, GRIFIN, GRIK2, GRIN2B, GRIP1, GRK2, GRK4, GRK5, GRK6, GRM6, GRSF1,
GSAP, GSDMD, GSDME, GSE1, GSK3A, GSK3B, GSK3B-DT, GSN, GSPT1, GSR, GSS, GSTA9P, GSTCD, GSTO1, GSTP1, GTF2A2, GTF2B, GTF2H4, GTF2H5, GTF2I, GTF2IRD1, GTF3A, GTF3C1, GTF3C2, GTF3C2-AS2,
GTF3C5, GTF3C6, GTPBP1, GTPBP2, GTPBP8, GTSE1, GTSE1-DT, GTSF1, GUCA2B, GUCY1B2, GUCY2C, GUF1, GULP1, GUSB, GUSBP1, GUSBP2, GVQW3, GXYLT1, GYS1, H1-10, H1-2, H1-4, H2AC11, H2AC13, H2AC14,
H2AC15, H2AC17, H2AC20, H2AC25, H2AC6, H2AC7, H2AX, H2AZ1, H2AZ2, H2AZ2-DT, H2BC11, H2BC12, H2BC13, H2BC14, H2BC15, H2BC17, H2BC21, H2BC26, H2BC4, H2BC5, H2BC7, H2BP6, H3-3A, H3-3B, H3C10,
H3C12, H3C9P, H3P11, H4C1, H4C16, H4C2, H4C3, H4C4, H4C5, H4C8, H6PD, HACD2, HACE1, HACL2, HADH, HADHA, HADHB, HAGHL, HAND1, HARBI1, HAS3, HASPIN, HAUS4, HAUS6, HAX1,
HBEGF, HBP1, HBS1L, HCFC1R1, HCG18, HCG25, HCG27, HCN3, HDAC1, HDAC10, HDAC11, HDAC2, HDAC3, HDAC4, HDAC4-AS1, HDAC5, HDAC7, HDAC9, HDDC2, HDGF, HDGFL2, HDHD2, HDHD3, HDHD5, HDHD5-AS1,
HDLBP, HEATR5A, HEBP2, HECTD1, HECTD4, HEG1, HELB, HELZ, HEMGN, HEMK1, HEMK2, HERC1, HERC2, HERC3, HERC4, HERPUD1, HERPUD2, HERPUD2-AS1, HES1, HES4, HEXA-AS1, HEXB, HEXD, HEXIM1, HEXIM2,
HEY1, HEY2-AS1, HGS, HHLA2, HIBADH, HIBCH, HIF1A, HIF1AN, HIF3A, HIGD1A, HIGD1B, HIGD2B, HIKESHI, HINFP, HINT2, HINT3, HIP1R, HIPK3, HIRA, HIRIP3, HIST1H3B, HIVEP1, HJURP, HKDC1, HLA-DMA,
HLA-DMB, HLA-E, HLCS, HM13-AS1, HMBS, HMCES, HMG20A, HMGA1, HMGB1, HMGB1P35, HMGB1P36, HMGB2, HMGB3P18, HMGB3P22, HMGCL, HMGCS1, HMGN1, HMGN2P22, HMGN4, HMGN5, HMOX1, HMOX2, HNF1A, HNF1A-AS1, HNF1B,
HNF4A, HNF4G, HNMT, HNRNPA0, HNRNPA1, HNRNPA2B1, HNRNPAB, HNRNPD, HNRNPDL, HNRNPF, HNRNPH1, HNRNPH3, HNRNPK, HNRNPL, HNRNPLL, HNRNPR, HNRNPRP2, HNRNPU, HNRNPUL1, HNRNPUL2, HNRNPUL2-BSCL2, HOATZ, HOMER1, HOMEZ, HORMAD2,
HOTAIR, HOTAIRM1, HOXA-AS3, HOXA10, HOXA10-HOXA9, HOXA13, HOXA4, HOXA9, HOXB4, HOXB6, HOXD8, HOXD9, HP1BP3, HPCAL1, HPDL, HPF1, HPGD, HPS3, HR, HRAS, HRCT1, HRH1, HROB, HS3ST1, HS3ST5,
HSBP1L1, HSCB, HSD11B1L, HSD11B2, HSD17B12, HSD17B1P1, HSD17B3, HSD17B4, HSD17B6, HSD17B7, HSDL1, HSP90AA1, HSP90AB1, HSP90B1, HSP90B2P, HSPA12A, HSPA14, HSPA1A, HSPA1B, HSPA4, HSPA4L, HSPA5, HSPA5-DT, HSPA8, HSPA9
